Gene set: Aflatoxin activation and detoxification
Species: Homo sapiens
Database: Harmonizome dataset Reactome Pathways 2024
Link: https://reactome.org/PathwayBrowser/#/R-HSA-5423646
Set type: pathway
Association: protein-pathway associations from curated pathways
Measurement: association by literature curation

Genes (18):
CYP1A2 ACY3 GGT1 AKR7A2 CYP3A4 GGT5 CYP2A13 ACY1 MGST1 DPEP1 GGT7 DPEP2 GGT6 CYP3A5 AKR7L MGST3 MGST2 AKR7A3
